16618758-Table1
Homo sapiens, Harmonizome dataset GeneSigDB Published Gene Signatures

Study: PMID:16618758
Link: http://genesigdb.org/genesigdb/signaturedetail.jsp?signatureId=16618758-Table1
Set type: PubMedID
Association: gene-PubMedID associations by PubMedID of publication reporting gene signature
Measurement: association by data aggregation

Genes (26):
- ACADM (acyl-CoA dehydrogenase medium chain)
- SHPRH (SNF2 histone linker PHD RING helicase)
- PIGQ (phosphatidylinositol glycan anchor biosynthesis class Q)
- BCLAF1 (BCL2 associated transcription factor 1)
- HERPUD1 (homocysteine inducible ER protein with ubiquitin like domain 1)
- PLN (phospholamban)
- PFKFB2 (6-phosphofructo-2-kinase/fructose-2,6-biphosphatase 2)
- DDAH2 (DDAH family member 2, ADMA-independent)
- DNAJA3 (DnaJ heat shock protein family (Hsp40) member A3)
- CACNA2D1 (calcium voltage-gated channel auxiliary subunit alpha2delta 1)
- LAMA4 (laminin subunit alpha 4)
- UCP3 (uncoupling protein 3)
- CRKL (CRK like proto-oncogene, adaptor protein)
- SIRT1 (sirtuin 1)
- B4GALT6 (beta-1,4-galactosyltransferase 6)
- JDP2 (Jun dimerization protein 2)
- TRIM24 (tripartite motif containing 24)
- TSPAN31 (tetraspanin 31)
- GBE1 (1,4-alpha-glucan branching enzyme 1)
- P2RX7 (purinergic receptor P2X 7)
- ORC5 (origin recognition complex subunit 5)
- PLCD1 (phospholipase C delta 1)
- NNT (nicotinamide nucleotide transhydrogenase)
- EZH2 (enhancer of zeste 2 polycomb repressive complex 2 subunit)
- UBA1 (ubiquitin like modifier activating enzyme 1)
- TK2 (thymidine kinase 2)
